TG(20:4(5Z,8Z,11Z,14Z)/20:4(5Z,8Z,11Z,14Z)/20:4(8Z,11Z,14Z,17Z))
Homo sapiens, Harmonizome dataset HMDB Metabolites of Enzymes

Link: http://www.hmdb.ca/metabolites/HMDB54227
Set type: metabolite
Association: protein-metabolite associations by manual literature curation
Measurement: association by literature curation

Genes (34):
APOA1 APOA4 APOA5 APOB APOC3 APOE CD36 CEL CES1 CETP CPT1A CPT1B CPT2 DGAT1 DGAT2 LIPA LIPC LIPE LIPF LIPG LPL MGLL MOGAT1 MOGAT2 MOGAT3
MTTP P4HB PLB1 PNLIP PNLIPRP1 PNLIPRP2 PNPLA3 PNPLA4 SLC27A1
